Organism: Homo sapiens
Source: ChEA3 tissue library, other lower GI
Content: genes co-expressed with the factor in samples of this tissue

Co-expressed genes (300):
TCF7L2, PLAC9, PDE4A, ADISSP, RAB3IL1, P3H3, PPP1R14A, CCDC28B, EMP3, RBP1, HAND2, NKX6-2, TCEAL3, COX7A1, PTN, AC027612.6, TMEM256-PLSCR3, OSBPL5, IFI27L2, SELENOM, SERPINF1, APOD, SLC2A8, POLR1H, FXYD1,
TGFB1I1, IGFBP2, RAB7B, RAMP1, CATSPERZ, GYPC, SAMD11, WNT4, APOC1, PDLIM2, RP11-231P20.6, GP1BB, KLK8, DEXI, CYP11A1, LINC02572, SIX5, TSPAN4, APBB1, SLC38A5, CARD9, ASMTL, ENHO, LY6E, GSTM5,
HAAO, HOXA10, RARRES2, ANKRD13B, AGAP2, PDLIM4, F10, CCR10, RPS8, FNDC4, C1QTNF1, CDIP1, DTX1, PEMT, MAP7D3, CORO6, CCDC85B, BRF2, EEF2KMT, AC012314.1, AC012314.2, AC012314.3, AC012314.4, AC012314.5, AC012314.6,
EBF4, FABP5, RTN2, PLCD1, CD248, EFS, ZBTB46, ISLR, NR2F1, ZBTB16, ZDHHC4, TOP1MT, RPS12, INAFM1, FAH, KCTD11, HOXD11, FXYD5, S100A6, RASA4B, CHCHD10, RP11-195F19.5, FKBP11, ADRA2C, DLGAP4,
DUS2, AK1, NOB1, RAB34, TRIOBP, CUEDC2, CAVIN3, CFD, RNF26, SNHG32, NIFK, TCEAL4, MRPL36, C2, PTH1R, DEF8, PLPP1, CCDC86, MYG1, S100A4, RPS15A, ZC3HC1, OLFML3, PALM, VAMP5,
ORAI3, TAFA5, RRAS, IFITM1, ZBTB45, EXOSC5, MTX1, EVA1C, GPX7, TMEM35B, AP2A1, APOE, PRAF2, NUMBL, SEC61B, ARL6IP4, HCFC1R1, PELI3, AIP, CDC42EP2, TPTE2P1, NRSN2, FHL3, EFEMP2, UROD,
POLR1E, NCDN, IGFBP6, HOXA7, CYP21A2, GPR162, RPL36A, CDK4, NRM, PLEKHA4, PRPF31, EEF1D, RPS19, MRPS9, ARID5A, RP11-301M17.1, RCC1, FKBP7, TMEM204, GALK1, RPL10, WHR1, NRXN2, PLEKHO1, DCTN3,
LRPAP1, FXYD6, NUDT1, NR1D1, RIN1, TUBB3, NKAPL, PCBP4, IFITM2, STOML2, RAB3A, PRRT2, RPLP2, SLC27A3, RIPOR1, REM1, AL589743.1, GPR161, CCS, MAPK12, URM1, TSPAN9, PPP5C, LCMT1, NUBP2,
RBMX2, SMARCD3, HNRNPA3P11, P4HA2, PHYHIP, MED27, HOXA3, GPBAR1, ADSL, RPL37A, CSDC2, PYGM, SNX17, COPZ2, RNF25, PCBP3, FZD2, SYDE1, TAF6, RPS10, MNT, RAB24, STMN3, LMCD1, NDN,
KCNK4, MRPL11, A1BG, LAG3, TRMT1, JMJD4, SORBS3, RTL8C, S100A3, C15orf61, CMSS1, MRPS6, C11orf68, NTMT1, C1QTNF6, NOP16, RPL29, SRA1, RADIL, FBXO17, NPW, FOXL2, EVA1B, CDC42EP1, ASPHD1,
ERCC1, DOLK, SRRM3, KCNAB3, RPL18, PINLYP, ST6GALNAC4, GPR137, SRM, NQO2, RITA1, TRIP6, MAGED4B, HSD17B10, CENPO, LAMC3, TRMT61A, CLEC3B, RP11-108M9.5, MRPS18C, SNF8, PTGDS, RPS4XP16, DGCR6L, NT5C3B,
CZIB, B3GAT3, RNH1, BPIFA2, METTL1, ISG15, ZNF703, DYRK4, POLR2F, THAP3, NPM3, GLIPR2, ARMC5, FAHD2B, NKAIN3, AARSD1, OXA1L, TCEANC2, PROK1, SLC15A3, SPNS1, AAMDC, NAT14, GABARAP, RPS5

Transcription factor: HOXA6 (homeobox A6)
